Phenotype: XX lethal
Species: Caenorhabditis elegans
Database: WormBase phenotype annotations
Description: XX-bearing individuals die preferentially over other animals in the population. In C.elegans, XX animals die preferentially over X0 animals.
Identifier: WBPhenotype:0000066
Parent terms: is a sexually dimorphic lethality

Genes whose perturbation gives this phenotype (14):
- dpy-28 (Condensin complex subunit 1): (allele) WBPaper00001011; (allele) WBPaper00001077
- dpy-23 (AP-2 complex subunit mu): (allele) WB:WBVar00143530; (allele) WB:WBVar00146313
- dpy-21 (Lysine-specific demethylase 9): (allele) WBPaper00001077
- dpy-27 (Chromosome condensation protein dpy-27): (allele) WBPaper00001011; (allele) WBPaper00030931; (allele) WBPaper00032450
- capg-1 (Condensin complex subunit capg-1): (allele) WBPaper00032450
- let-7 (ncRNA): (allele) WB:WBVar00089036
- umps-1 (Orotidine 5'-phosphate decarboxylase): (allele) WBPaper00000565
- C25D7.19: (allele) WB:WBVar00275322
- 21ur-12960 (ncRNA): (allele) WBPaper00032450
- sdc-3 (Zinc finger protein sdc-3): (allele) WB:WBVar00275322; (allele) WB:WBVar00275325
- dpy-30 (Dosage compensation protein dpy-30): (allele) WB:WBVar00275328
- sex-1 (Steroid hormone receptor family member cnr14): (allele) WBPaper00003262; (allele) WBPaper00031121
- dpy-26 (Condensin complex subunit dpy-26): (allele) WBPaper00000666; (allele) WBPaper00001011
- sdc-2 (Sex determination and dosage compensation protein sdc-2): (allele) WBPaper00001171; (allele) WBPaper00003262; (RNAi) WBPaper00026779
